Organism: Mus musculus
Source: SMPDB, Enrichment Map gene sets
Note: members projected from human orthologs

Genes (28):
Akr1c18 Alox12 Alox12b Alox15 Alox5 Alox8 Cbr1 Cyp2b10 Cyp2c65 Cyp2e1 Cyp2j6 Cyp2u1 Cyp4a32 Cyp4f15 Cyp4f17 Cyp4f18 Ephx2 Ggt1 Gpx1 Lta4h Ltc4s Prxl2b Ptgds Ptges Ptgis
Ptgs1 Ptgs2 Tbxas1

Pathway: Diflunisal Action Pathway
Identifier: SMP0000289
